Gene set: Succinic Semialdehyde Dehydrogenase Deficiency
Species: Homo sapiens
Database: Harmonizome dataset DisGeNET Gene-Disease Associations
Description: A gamma-amino butyric acid metabolism disorder that is characterized by a deficiency of succinic semialdehyde dehydrogenase resulting in elevated levels of gamma-hydroxybutyric acid. (Human Disease Ontology, DOID_0060175)
Link: https://www.disgenet.org/browser/0/1/0/C0268631
Set type: disease
Association: gene-disease associations curated from genetic association studies
Measurement: genetic association by data aggregation from genome-wide association and other genetic association studies

Genes (7):
- SKI (SKI proto-oncogene)
- GPLD1 (glycosylphosphatidylinositol specific phospholipase D1)
- ADHFE1 (alcohol dehydrogenase iron containing 1)
- FBN1 (fibrillin 1)
- GABBR1 (gamma-aminobutyric acid type B receptor subunit 1)
- ALDH5A1 (aldehyde dehydrogenase 5 family member A1)
- ALDH1B1 (aldehyde dehydrogenase 1 family member B1)
